Organism: Homo sapiens
Source: Enrichr library DSigDB
Set type: genes related to a drug: targets, kinase assay hits, perturbation signatures and literature links
Resource: http://tanlab.ucdenver.edu/DSigDB/DSigDBv1.0/

Genes (30):
ATF3, GH1, DRD1, HTR2B, AR, INS, HTR1B, ESR1, EHMT2, HTR2A, VIP, VDR, DRD2, HMOX1, TDP1, LHB, HTR2C, POMC, NR3C1, CYP3A4, NFE2L2, STK33, DRD3, PRL, HTR1D,
FSHB, DBH, HTR6, HTR1A, HTR7

Set: bromocriptine CTD 00005530
